GO term: protein lipoylation
Species: Candida tropicalis MYA-3404
Database: Gene Ontology annotations
Description: The lipoylation of peptidyl-lysine to form peptidyl-N6-lipoyl-L-lysine.
Identifier: GO:0009249
Synonyms: peptidyl-lysine lipoylation; protein-lipoic acid cofactor linkage
Parent terms: is a peptidyl-lysine modification; is a protein maturation
Aspect: biological process
Evidence codes: IEA electronic annotation

Genes annotated directly (1):
- CTRG_05389 (putative lipoate--protein ligase): acts upstream of or within, IEA
